Compounds and their targets, Probes & Drugs
Organism: Homo sapiens
Each line gives the genes, then the name.

TTK (biochemical pActivity 9.4) -> PD081919
TTK (cellular pActivity 6.22) -> PD172200
TTK (cellular pActivity 6.82) -> PD172228
TTK (cellular pActivity 7.31) -> PD083456
TTK (cellular pActivity 7.35) -> PD172212
TTK (cellular pActivity 7.42) -> PD172222
TTK (cellular pActivity 7.47) -> PD172220
TTK (cellular pActivity 7.5) -> PD172226
TTK (cellular pActivity 7.52) -> PD172224
TTK (cellular pActivity 7.66) -> PD172230
TTK (cellular pActivity 7.7) -> PD172204
TTK (cellular pActivity 7.88) -> PD172214
TTK (cellular pActivity 7.98) -> PD172206
TTK (cellular pActivity 8.0) -> PD172202
TTK (cellular pActivity 8.04) -> PD172216
TTK (cellular pActivity 8.14) -> PD172210
TTK (cellular pActivity 8.19) -> PD172218
TTK (cellular pActivity 8.19) -> Mps1-IN-10
TTK (cellular pActivity 8.76) -> PROTAC TTK degrader-1
TTK (inhibitor; biochemical pActivity 7.28); LRRK2 (binding agent, inhibitor; biochemical pActivity 8.52; cellular pActivity 8.05) -> GNE7915
TTK (inhibitor; biochemical pActivity 8.0; cellular pActivity 8.12; drug target) -> BAY1217389
TTK (inhibitor; biochemical pActivity 8.52; cellular pActivity 7.37) -> CCT251455
TTK (inhibitor; biochemical pActivity 8.55; cellular pActivity 9.15) -> CHEMBL3410084
TTK (inhibitor; biochemical pActivity 8.74) -> MPI-0479605
TTK (inhibitor; biochemical pActivity 8.77) -> CFI-402257
TTL (biochemical pActivity 4.6); SLC7A5 (cellular pActivity 4.17); TH (binding agent) -> TYROSINE
TTR (biochemical pActivity 4.13) -> PD005657
TTR (biochemical pActivity 4.17); APP (biochemical pActivity 4.17) -> METHYL CAFFEATE
TTR (biochemical pActivity 4.55) -> Anthraquinone-2-carboxylic Acid
TTR (biochemical pActivity 4.85) -> Gnetol
TTR (biochemical pActivity 4.89) -> (R)-Equol
TTR (biochemical pActivity 5.1) -> Phenethyl ferulate
TTR (biochemical pActivity 5.31) -> WAY-325648
TTR (biochemical pActivity 5.5) -> TRIIODOPHENOL
TTR (biochemical pActivity 5.5) -> PD144537
TTR (biochemical pActivity 5.55); LRRK2 (biochemical pActivity 5.14) -> PD144521
TTR (biochemical pActivity 5.7) -> PD079193
TTR (biochemical pActivity 5.71) -> PD144534
TTR (biochemical pActivity 5.71) -> PD194421
TTR (biochemical pActivity 5.8); AR (biochemical pActivity 4.42) -> PD007065
